Organism: Canis lupus familiaris
Source: Gene Ontology annotations
Aspect: molecular function
Evidence codes: IBA biological aspect of ancestor; IEA electronic annotation; ISS sequence or structural similarity

Genes annotated directly (3):
- LOC606856: enables, IBA; IEA
- PTEN (phosphatase and tensin homolog): enables, IEA; ISS; IBA
- PTPRQ (protein tyrosine phosphatase receptor type Q): enables, IEA

GO term: phosphatidylinositol-3,4,5-trisphosphate 3-phosphatase activity
Catalysis of the reaction: phosphatidylinositol-3,4,5-trisphosphate + H2O = phosphatidylinositol-4,5-bisphosphate + phosphate.
Identifier: GO:0016314
Synonyms: PI(3)P 3-phosphatase activity; PI(3,4,5)P3 3-phosphatase activity; PtdIns(3,4,5)P3 3-phosphatase activity
Parent terms: is a phosphatidylinositol trisphosphate phosphatase activity
